PD002997
Homo sapiens, Probes & Drugs

Targets (5):
- KDM4E (lysine demethylase 4E): biochemical pActivity 4.5
- LMNA (lamin A/C): biochemical pActivity 4.45
- MAPT (microtubule associated protein tau): biochemical pActivity 4.9
- NPSR1 (neuropeptide S receptor 1): biochemical pActivity 5.0
- GAA (alpha glucosidase): biochemical pActivity 4.45
